Ventricular Dysfunction
Rattus norvegicus, Rat Genome Database disease ontology annotations

A condition in which HEART VENTRICLES exhibit impaired function.

Identifier: DOID:9007039
Synonyms: Ventricular Dysfunctions
Parent terms: is a congestive heart failure
Child terms with annotated genes: left ventricular failure (57); Ventricular Dysfunction, Right (8); Diastolic Dysfunction (4)
Evidence codes: IDA direct assay; ISO sequence orthology

Genes annotated directly (9):
- Dmd (dystrophin): ISO from CTD PMID:21273767
- Adora1 (adenosine A1 receptor): ISO from CTD PMID:15641640
- Igf2r (insulin-like growth factor 2 receptor): ISO from CTD PMID:30450786
- Gaa (alpha glucosidase): ISO from CTD PMID:11328962
- Adrb1 (adrenoceptor beta 1): ISO from CTD PMID:14502278
- Adora2a (adenosine A2a receptor): ISO from CTD PMID:15641640
- Postn (periostin): IDA PMID:15381649
- Aldh2 (aldehyde dehydrogenase 2 family member): ISO from CTD PMID:23500772
- Tnf (tumor necrosis factor): ISO from CTD PMID:20626112

Further genes annotated to more specific terms (64):
Dkk3 Nfe2l2 Ppargc1a Rac1 Ndufb5 Nos3 Dsp Plpp3 Mir125b2 Prkaa2 Pik3ca Cs Agt Mir761 Ampd1 Itln1 Tnfrsf12a Atp1a3 Il6 Plat Csf3 Tlr4 Creb1 Ins2 Ryr2
Lepr Akt1 Ephx2 Cxcl12 Acacb Apoe Nnmt Ckb Vdac1 Mylk Fndc5 Ckm Pnpla2 Sod2 Pln Ctnnb1 Slc9a3 Esrra Ins1 F2 Nr3c2 Atp2a2 Myh6 Tnnt2 Mettl14
Fas Cast Sirt6 Nppb Adcy5 Mir141 Idh2 Sirt1 Adrb2 Ltbp2 Mff Cst3 Atm Cxcl1
